Organism: Rattus norvegicus
Source: miEAA, miRWalk Pathways mature

microRNAs (1):
rno-miR-7a-5p

microRNA set: rno00100 Steroid biosynthesis
